misalignment
Homo sapiens, Harmonizome dataset GeneRIF Biological Term Annotations

Set type: biological term
Association: gene-biological term associations from literature-supported statements describing functions of genes
Measurement: association by literature curation

Genes (7):
LINC01081, PER3, RETN, ACTR8, FOXE1, GCG, FOXF1
